snoRNA guided rRNA 2'-O-methylation abolished at specific site
Schizosaccharomyces pombe, PomBase single-locus phenotype annotations

A cellular process phenotype in which the 2'-O-methylation of a nucleotide residue does not occur at a specific site in an rRNA molecule that is normally modified.

Identifier: FYPO:0003720
Parent terms: is a abnormal snRNA modification

Genes whose perturbation gives this phenotype (3):
- snR88 (ncRNA): snR88::kanR(nt-249) (disruption, Null, gel electrophoresis) PMID:17222800
- snR107: snR107-ASE1mut (nucleotide_mutation, Not assayed or wild type, Other) PMID:40185772; snR107-kloopmut (nucleotide_mutation, Not assayed or wild type, gel electrophoresis) PMID:40185772; snR107delta (deletion, Other) PMID:40185772
- mamRNA: mamRNA-5'+3'SSmut (nucleotide_mutation, Overexpression, Other) PMID:40185772
